# lateral nerve cord

Organism: Caenorhabditis elegans
Source: Alliance of Genome Resources curated wild-type expression

nerve cord positioned at the lateral flanks of the animal, consists of processes of the neuron classes BDU, CAN, PVD and ALA.

Genes expressed here (86):
- glb-20 (GLOBIN domain-containing protein): (Nematoda Life Stage, in situ reporter) PMID:18844991
- unc-104 (Kinesin-like protein unc-104): (Nematoda Life Stage, in situ reporter) PMID:11356862
- stdh-1 (Putative steroid dehydrogenase 1): (Nematoda Life Stage, in situ reporter) PMID:15338614
- glb-23 (Globin domain-containing protein): (Nematoda Life Stage, in situ reporter) PMID:18844991
- T10B11.6 (Transmembrane protein 53): (Nematoda Life Stage, in situ reporter) PMID:15338614; (Nematoda Life Stage, in situ reporter) PMID:21611156
- Y102A11A.2 (Chromatin-remodeling ATPase INO80): (Nematoda Life Stage, in situ reporter) PMID:15338614
- glb-22 (GLOBIN domain-containing protein;Globin domain-containing protein): (Nematoda Life Stage, in situ reporter) PMID:18844991
- glb-18 (Globin domain-containing protein): (Nematoda Life Stage, in situ reporter) PMID:15338614; (Nematoda Life Stage, in situ reporter) PMID:18844991
- mec-12 (Detyrosinated tubulin alpha-3 chain): (Nematoda Life Stage, in situ reporter) PMID:15338614
- glb-28 (Globin domain-containing protein): (Nematoda Life Stage, in situ reporter) PMID:18844991
- hex-1 (Beta-hexosaminidase A): (Nematoda Life Stage, in situ reporter) PMID:15338614
- pes-7 (Calponin-homology (CH) domain-containing protein): (Nematoda Life Stage, in situ reporter) PMID:15338614
- glb-32 (Globin domain-containing protein): (Nematoda Life Stage, in situ reporter) PMID:18844991
- glb-3 (Globin domain-containing protein): (Nematoda Life Stage, in situ reporter) PMID:18844991
- svh-5 (ETS domain-containing protein;Ets-domain protein): (Nematoda Life Stage, in situ reporter) PMID:15338614
- srab-14 (Serpentine receptor class alpha/beta-14): (Nematoda Life Stage, in situ reporter) PMID:15338614
- ubc-25 (Ubiquitin-conjugating enzyme E2 25): (Nematoda Life Stage, in situ reporter) PMID:12763049
- F08G12.1 (Rab-like protein 6): (Nematoda Life Stage, in situ reporter) PMID:15338614
- glb-25 (Globin domain-containing protein): (Nematoda Life Stage, in situ reporter) PMID:18844991
- lis-1 (Lissencephaly-1 homolog): (Nematoda Life Stage, in situ reporter) PMID:11685578
- arf-1 (ADP-ribosylation factor 1-like 2): (Nematoda Life Stage, in situ reporter) PMID:15338614
- vdac-1 (putative voltage-dependent anion-selective channel): (Nematoda Life Stage, in situ reporter) PMID:15338614
- klp-20 (Kinesin-like protein klp-20): (Nematoda Life Stage, in situ reporter) PMID:15338614
- eat-17 (Rab GTPase-activating protein eat-17): (Nematoda Life Stage, in situ reporter) PMID:15338614
- smo-1 (Small ubiquitin-related modifier): (Nematoda Life Stage, in situ reporter) PMID:15338614
- ins-22 (putative insulin-like peptide alpha-type 2): (Nematoda Life Stage, in situ reporter) PMID:11274053
- slc-25A37 (Mitoferrin): (Nematoda Life Stage, in situ reporter) PMID:15338614
- dma-1 (LRRCT domain-containing protein): (Nematoda Life Stage, in situ reporter) PMID:22138642
- syd-2 (Liprin-alpha): (Nematoda Life Stage, immunohistochemistry) PMID:15829635
- aldo-1 (Fructose-bisphosphate aldolase 1): (Nematoda Life Stage, in situ reporter) PMID:21611156; (Nematoda Life Stage, in situ reporter) PMID:15338614
- glb-17 (Globin domain-containing protein): (Nematoda Life Stage, in situ reporter) PMID:18844991
- mstr-1 (AN1-type domain-containing protein): (Nematoda Life Stage, in situ reporter) PMID:15338614
- miz-1 (SP-RING-type domain-containing protein;Zmiz1 N-terminal tetratricopeptide repeat domain-containing protein): (Nematoda Life Stage, in situ reporter) PMID:15338614
- pcm-1 (Protein-L-isoaspartate O-methyltransferase): (Nematoda Life Stage, in situ reporter) PMID:18977240
- abts-1 (Anion exchange protein): (Nematoda Life Stage, in situ reporter) PMID:15338614
- nra-4 (Nicotinic receptor-associated protein 4): (Nematoda Life Stage, in situ reporter) PMID:15338614
- snb-1 (Synaptobrevin-1): (Nematoda Life Stage, in situ reporter) PMID:15338614
- let-92 (Serine/threonine-protein phosphatase 2A catalytic subunit): (Nematoda Life Stage, in situ reporter) PMID:15338614
- glb-6 (Globin-like protein 6): (Nematoda Life Stage, in situ reporter) PMID:18844991
- glb-5 (Globin domain-containing protein): (Nematoda Life Stage, in situ reporter) PMID:18844991
- ppk-2 (1-phosphatidylinositol-5-phosphate 4-kinase): (Nematoda Life Stage, in situ reporter) PMID:15338614
- glb-13 (Globin-related protein glb-13): (Nematoda Life Stage, in situ reporter) PMID:18844991
- ntl-2.1 (NOT2/NOT3/NOT5 C-terminal domain-containing protein): (Nematoda Life Stage, in situ reporter) PMID:15338614
- efn-4 (Ephrin-4): (Nematoda Life Stage, in situ reporter) PMID:26903502
- glb-21 (Globin domain-containing protein): (Nematoda Life Stage, in situ reporter) PMID:18844991
- fkh-9 (Forkhead transcription factor fkh-9): (Nematoda Life Stage, in situ reporter) PMID:12568714
- unc-57 (Endophilin-A homolog): (Nematoda Life Stage, in situ reporter) PMID:15338614
- klp-4 (Kinesin motor domain-containing protein): (Nematoda Life Stage, in situ reporter) PMID:15338614; (Nematoda Life Stage, in situ reporter) PMID:22855524
- M03E7.1 (Major sperm protein): (Nematoda Life Stage, in situ reporter) PMID:15338614
- F33H2.3 (Acidic leucine-rich nuclear phosphoprotein 32-related protein 1): (Nematoda Life Stage, in situ reporter) PMID:15338614
- ins-4 (putative insulin-like peptide beta-type 1): (Nematoda Life Stage, in situ reporter) PMID:11274053
- ttyh-1 (Protein tweety homolog 1): (Nematoda Life Stage, in situ reporter) PMID:15338614
- ddx-17 (RNA helicase): (Nematoda Life Stage, in situ reporter) PMID:15338614
- mig-38 (Abnormal cell migration protein 38): (Nematoda Life Stage, in situ reporter) PMID:15338614
- hlh-11 (Helix-loop-helix protein 11): (Nematoda Life Stage, in situ reporter) PMID:19855932
- rund-1 (RUN domain-containing protein): (Nematoda Life Stage, in situ reporter) PMID:15338614
- madd-4 (Protein madd-4): (Nematoda Life Stage, in situ reporter) PMID:36918518
- nssp-7 (Activin_recp domain-containing protein): (Nematoda Life Stage, in situ reporter) PMID:15338614
- tba-1 (Tubulin alpha chain): (Nematoda Life Stage, immunohistochemistry) PMID:7742369
- glb-4 (GLOBIN domain-containing protein): (Nematoda Life Stage, in situ reporter) PMID:18844991
- unc-32 (V-type proton ATPase 116 kDa subunit a 1): (Nematoda Life Stage, in situ reporter) PMID:11110798
- T05H10.1 (Ubiquitin carboxyl-terminal hydrolase 47): (Nematoda Life Stage, in situ reporter) PMID:15338614
- rab-1 (RAB family): (Nematoda Life Stage, in situ reporter) PMID:15338614
- snt-4 (C2 domain-containing protein): (Nematoda Life Stage, in situ reporter) PMID:15338614
- ins-1 (Insulin-like peptide INSL5): (Nematoda Life Stage, in situ reporter) PMID:11274053
- ppk-1 (PIPK domain-containing protein): (Nematoda Life Stage, in situ reporter) PMID:15338614
- glb-29 (Globin domain-containing protein): (Nematoda Life Stage, in situ reporter) PMID:18844991
- ife-4 (Eukaryotic translation initiation factor 4E-4): (Nematoda Life Stage, in situ reporter) PMID:15338614
- clp-1 (Calpain clp-1): (Nematoda Life Stage, in situ reporter) PMID:15338614
- glb-30 (Globin domain-containing protein): (Nematoda Life Stage, in situ reporter) PMID:18844991
- glb-9 (Globin domain-containing protein;Globin-like protein 9): (Nematoda Life Stage, in situ reporter) PMID:18844991
- glb-33 (G-protein coupled receptors family 1 profile domain-containing protein): (Nematoda Life Stage, in situ reporter) PMID:18844991
- T22D1.3 (CBS domain-containing protein;Inosine-5'-monophosphate dehydrogenase): (Nematoda Life Stage, in situ reporter) PMID:15338614
- dmd-9 (DM domain-containing protein): (Nematoda Life Stage, in situ reporter) PMID:17244357
- sym-4 (WD repeat-containing protein 44): (Nematoda Life Stage, in situ reporter) PMID:15338614
- F37H8.5 (GILT-like protein F37H8.5): (Nematoda Life Stage, in situ reporter) PMID:15338614; (Nematoda Life Stage, in situ reporter) PMID:21611156
- unc-69 (Short coiled-coil protein;Short coiled-coil protein homolog): (Nematoda Life Stage, in situ reporter) PMID:16725058
- C29H12.2 (Sugar phosphate transporter domain-containing protein): (Nematoda Life Stage, in situ reporter) PMID:15338614
- glb-24 (Globin domain-containing protein): (Nematoda Life Stage, in situ reporter) PMID:18844991
- glb-10 (Globin domain-containing protein): (Nematoda Life Stage, in situ reporter) PMID:18844991
- rsp-8 (RNA-binding protein;RRM domain-containing protein): (Nematoda Life Stage, in situ reporter) PMID:15338614
- unc-116 (Kinesin heavy chain): (Nematoda Life Stage, in situ reporter) PMID:15338614
- srab-12 (Serpentine Receptor, class AB (class A-like)): (Nematoda Life Stage, in situ reporter) PMID:15338614
- glb-11 (GLoBin related): (Nematoda Life Stage, in situ reporter) PMID:18844991
- glb-27 (Globin domain-containing protein): (Nematoda Life Stage, in situ reporter) PMID:18844991
- spg-20 (Inheritance of peroxisomes protein 1): (Nematoda Life Stage, in situ reporter) PMID:15338614

Identifier: WBbt:0006769
Parent terms: is a Anatomy; part of somatic nervous system
